# PVDR

Organism: Caenorhabditis elegans
Source: Alliance of Genome Resources curated wild-type expression

Neuron, lateral process adjacent to excretory canal

Genes expressed here (108):
- asic-1 (Degenerin-like protein asic-1): (Nematoda Life Stage, in situ reporter) PMID:36200489
- atg-18 (Autophagy-related protein 18): (Nematoda Life Stage, in situ reporter) PMID:20537990
- bicd-1 (Protein bicaudal D homolog): (Nematoda Life Stage, in situ reporter) PMID:21205795; (Nematoda Life Stage, in situ reporter) PMID:30291162
- casy-1 (Calsyntenin C-terminal domain-containing protein;Secreted calsyntenin-1): (Nematoda Life Stage, in situ reporter) PMID:20537990
- catp-8 (putative manganese-transporting ATPase catp-8): (Nematoda Life Stage, in situ reporter) PMID:32905774; (Nematoda Life Stage, expression assay) PMID:34197450; 1 more
- ceh-100 (Homeobox domain-containing protein): (L4 larva Ce, expression assay) PMID:32814896
- ceh-18 (Homeobox protein ceh-18;POU domain protein): (L4 larva Ce, in situ reporter) PMID:32814896
- ceh-20 (Homeobox protein ceh-20): (L4 larva Ce, expression assay) PMID:32814896
- ceh-21 (Homeobox protein ceh-21): (L4 larva Ce, in situ reporter) PMID:32814896
- ceh-30 (Homeobox protein ceh-30): (L4 larva Ce, in situ reporter) PMID:32814896
- ceh-38 (Homeobox protein ceh-38;One cut domain family member): (L4 larva Ce, in situ reporter) PMID:32814896
- ceh-39 (Homeobox protein ceh-39): (L4 larva Ce, in situ reporter) PMID:32814896
- ceh-41 (Homeobox domain-containing protein): (L4 larva Ce, in situ reporter) PMID:32814896
- ceh-44 (Homeobox protein cut-like ceh-44): (L4 larva Ce, expression assay) PMID:32814896
- ceh-48 (One cut domain family member): (L4 larva Ce, in situ reporter) PMID:32814896
- ceh-58 (Homeobox domain-containing protein): (L4 larva Ce, expression assay) PMID:32814896
- ceh-74 (Homeobox domain-containing protein): (L4 larva Ce, in situ reporter) PMID:32814896
- ceh-82 (Homeobox domain-containing protein): (L4 larva Ce, in situ reporter) PMID:32814896
- ceh-88 (Homeobox domain-containing protein): (L4 larva Ce, in situ reporter) PMID:32814896
- ceh-89 (Homeodomain-only protein): (L4 larva Ce, expression assay) PMID:32814896
- cgh-1 (ATP-dependent RNA helicase cgh-1): (Nematoda Life Stage, in situ reporter) PMID:25673135
- chdp-1 (Calponin homology domain-containing protein): (Nematoda Life Stage, expression assay) PMID:36126047
- coq-8 (Atypical kinase coq-8, mitochondrial): (Nematoda Life Stage, in situ reporter) PMID:16412698
- cpb-3 (Cytoplasmic polyadenylation element-binding protein 3): (Nematoda Life Stage, in situ reporter) PMID:25673135
- dcr-1 (Death-promoting deoxyribonuclease): (Nematoda Life Stage, in situ reporter) PMID:25673135
- ddx-17 (RNA helicase): (Nematoda Life Stage, in situ reporter) PMID:25673135
- deg-3 (Acetylcholine receptor subunit alpha-type deg-3): (Nematoda Life Stage, in situ reporter) PMID:7718248
- degt-1 (Acid-sensing ion channel 1): (Nematoda Life Stage, in situ reporter) PMID:20512132
- del-1 (Amiloride-sensitive sodium channel subunit alpha;Degenerin del-1): (Nematoda Life Stage, in situ reporter) PMID:31735664
- des-2 (Acetylcholine receptor DES-2-like protein;Acetylcholine receptor subunit alpha-type des-2): (Nematoda Life Stage, in situ reporter) PMID:9860996
- dip-2 (AMP-dependent synthetase/ligase domain-containing protein;DMAP1-binding domain-containing protein): (adult Ce, expression assay) PMID:30396999; (adult Ce, in situ reporter) PMID:30396999; 2 more
- dma-1 (LRRCT domain-containing protein): (dauer larva Ce, in situ reporter) PMID:32997655; (Nematoda Life Stage, in situ reporter) PMID:30291162; 2 more
- dop-1 (Dopamine receptor 1): (Nematoda Life Stage, in situ reporter) PMID:15378064
- dop-3 (Dopamine receptor 3): (Nematoda Life Stage, in situ reporter) PMID:15378064
- dsc-1 (Homeobox protein dsc-1): (Nematoda Life Stage, in situ reporter) PMID:16236771
- eat-4 (Major facilitator superfamily (MFS) profile domain-containing protein;putative vesicular glutamate transporter eat-4): (Nematoda Life Stage, in situ reporter) PMID:9870947; (Nematoda Life Stage, in situ reporter) PMID:33378642; 1 more
- egl-3 (Neuroendocrine convertase 2): (Nematoda Life Stage, in situ reporter) PMID:20537990
- egl-43 (Zinc finger protein egl-43): (Nematoda Life Stage, immunohistochemistry) PMID:10049362
- egl-46 (Transcription factor egl-46): (Nematoda Life Stage, in situ reporter) PMID:12954713; (Nematoda Life Stage, in situ reporter) PMID:25395666; 1 more
- erm-1 (Moesin/ezrin/radixin homolog 1): (Nematoda Life Stage, in situ reporter) PMID:20537990
- exc-7 (RRM domain-containing protein): (newly molted young adult hermaphrodite Ce, expression assay) PMID:32550450
- exl-1 (Chloride intracellular channel exl-1): (Nematoda Life Stage, in situ reporter) PMID:16737711
- exoc-8 (Exocyst component Exo84 C-terminal domain-containing protein;PH domain-containing protein): (Nematoda Life Stage, in situ reporter) PMID:26394140
- F49H12.4 (uncharacterized protein): (Nematoda Life Stage, in situ reporter) PMID:18284693; (Nematoda Life Stage, in situ reporter) PMID:22483941
- fkh-8 (Forkhead box protein pes-1): (newly molted young adult hermaphrodite Ce, in situ reporter) PMID:37449480
- flp-22 (SPSAKWMRF-amide 3): (Nematoda Life Stage, in situ reporter) PMID:15236235
- flp-4 (FMRF-Like Peptide): (Nematoda Life Stage, in situ reporter) PMID:15236235; (Nematoda Life Stage, in situ reporter) PMID:30291162
- fmi-1 (Cadherin EGF LAG seven-pass G-type receptor fmi-1): (Nematoda Life Stage, in situ reporter) PMID:20876647
- frm-4 (FERM domain-containing protein): (Nematoda Life Stage, in situ reporter) PMID:20537990
- frm-8 (FERM and PDZ domain-containing protein 4): (Nematoda Life Stage, in situ reporter) PMID:20537990
- gab-1 (Gamma-aminobutyric acid receptor subunit beta): (Nematoda Life Stage, in situ reporter) PMID:27740909
- glr-4 (GLutamate Receptor family (AMPA)): (Nematoda Life Stage, in situ reporter) PMID:33378642; (Nematoda Life Stage, in situ reporter) PMID:11222641
- goa-1 (Guanine nucleotide-binding protein G(o) subunit alpha): (Nematoda Life Stage, in situ reporter) PMID:7886454
- hmbx-1 (Homeobox-containing protein 1): (L4 larva Ce, in situ reporter) PMID:32814896
- hpo-30 (Clc-like protein): (Nematoda Life Stage, in situ reporter) PMID:26394140; (Nematoda Life Stage, in situ reporter) PMID:23889932
- hsp-4 (Endoplasmic reticulum chaperone BiP homolog;Heat shock 70 kDa protein D): (Nematoda Life Stage, in situ reporter) PMID:26052671
- inpp-5K (Inositol polyphosphate 5-phosphatase): (Nematoda Life Stage, in situ reporter) PMID:30087126
- inx-12 (Innexin-12): (Nematoda Life Stage, in situ reporter) PMID:19621339
- kcnl-1 (Calmodulin-binding domain-containing protein): (Nematoda Life Stage, expression assay) PMID:33536214
- kpc-1 (Furin-like protease kpc-1): (Nematoda Life Stage, in situ reporter) PMID:25232734
- larp-5 (HTH La-type RNA-binding domain-containing protein): (Nematoda Life Stage, in situ reporter) PMID:25673135
- lgc-12 (Ligand-Gated ion Channel): (Nematoda Life Stage, in situ reporter) PMID:24518198
- lgc-37 (Ligand-Gated ion Channel): (Nematoda Life Stage, in situ reporter) PMID:27740909
- lgc-53 (Neur_chan_memb domain-containing protein): (Nematoda Life Stage, in situ reporter) PMID:27984591
- lin-39 (Homeobox protein lin-39): (L4 larva Ce, in situ reporter) PMID:32814896; (Nematoda Life Stage, in situ reporter) PMID:35226663
- lin-41 (Protein lin-41): (Nematoda Life Stage, expression assay) PMID:35622497
- max-2 (Serine/threonine-protein kinase max-2;non-specific serine/threonine protein kinase): (Nematoda Life Stage, in situ reporter) PMID:17050621
- mbl-1 (Muscleblind-like protein): (Nematoda Life Stage, in situ reporter) PMID:25673135
- mec-10 (Degenerin mec-10): (Nematoda Life Stage, in situ reporter) PMID:7509039; (Nematoda Life Stage, in situ reporter) PMID:20512132
- mec-19 (uncharacterized protein): (Nematoda Life Stage, in situ reporter) PMID:22087002
- mec-3 (Mechanosensory protein 3): (Nematoda Life Stage, in situ reporter) PMID:33378642; (Nematoda Life Stage, in situ reporter) PMID:2576011; 1 more
- mec-6 (Mechanosensory abnormality protein 6): (Nematoda Life Stage, in situ reporter) PMID:12478294
- mec-7 (Tubulin beta-1 chain): (Nematoda Life Stage, immunohistochemistry) PMID:7983175; (Nematoda Life Stage, immunohistochemistry) PMID:8187641
- mec-9 (Kunitz/Bovine pancreatic trypsin inhibitor domain protein): (Nematoda Life Stage, in situ reporter) PMID:8562083
- mir-124 (ncRNA): (Nematoda Life Stage, in situ reporter) PMID:20176573
- mtr-4 (mRNA transport homolog 4): (Nematoda Life Stage, in situ reporter) PMID:25673135
- nhr-111 (Nuclear hormone receptor family member nhr-111): (Nematoda Life Stage, in situ reporter) PMID:22690911
- nlg-1 (Carboxylesterase type B domain-containing protein;Neuroligin-1): (Nematoda Life Stage, in situ reporter) PMID:21611156; (Nematoda Life Stage, in situ reporter) PMID:20083577
- nlp-11 (Neuropeptide-like peptide 11): (Nematoda Life Stage, in situ reporter) PMID:11717458
- nlp-12 (Neuropeptide-Like Protein): (Nematoda Life Stage, RT-PCR) PMID:31735664
- noca-2 (EF-hand domain-containing protein): (Nematoda Life Stage, expression assay) PMID:36395330
- npr-12 (G-protein coupled receptors family 1 profile domain-containing protein): (Nematoda Life Stage, in situ reporter) PMID:29301098
- npr-2 (G-protein coupled receptors family 1 profile domain-containing protein): (Nematoda Life Stage, in situ reporter) PMID:25527285
- ocr-2 (Ion transport domain-containing protein): (Nematoda Life Stage, in situ reporter) PMID:33378642
- oig-8 (Ig-like domain-containing protein): (Nematoda Life Stage, in situ reporter) PMID:28578929
- osm-9 (Ion transport domain-containing protein): (Nematoda Life Stage, in situ reporter) PMID:9334401
- paqr-1 (Adiponectin receptor protein 1;Progestin and adipoQ receptor-like protein 1): (Nematoda Life Stage, in situ reporter) PMID:20537990
- pezo-1 (Piezo-type mechanosensitive ion channel component 1): (Nematoda Life Stage, in situ reporter) PMID:35100363
- pkc-1 (Protein kinase C;Protein kinase C-like 1B): (Nematoda Life Stage, immunohistochemistry) PMID:8132661
- rab-10 (Ras-related protein Rab-10): (Nematoda Life Stage, in situ reporter) PMID:26394140
- rbm-39 (RRM domain-containing protein): (Nematoda Life Stage, in situ reporter) PMID:25673135
- rsp-3 (putative splicing factor, arginine/serine-rich 3): (Nematoda Life Stage, in situ reporter) PMID:25673135
- rsp-6 (putative splicing factor, arginine/serine-rich 6): (Nematoda Life Stage, in situ reporter) PMID:25673135
- sax-3 (Protein sax-3): (Nematoda Life Stage, in situ reporter) PMID:30555000
- sax-7 (Fibronectin type-III domain-containing protein;Neuroglian): (Nematoda Life Stage, in situ reporter) PMID:30555000
- ser-2 (G-protein coupled receptors family 1 profile domain-containing protein;Tyramine receptor Ser-2): (Nematoda Life Stage, in situ reporter) PMID:33378642; (Nematoda Life Stage, in situ reporter) PMID:14568548
- set-2 (Histone-lysine N-methyltransferase set-2): (Nematoda Life Stage, in situ reporter) PMID:25673135
- srab-12 (Serpentine Receptor, class AB (class A-like)): (Nematoda Life Stage, in situ reporter) PMID:15618405
- sup-26 (RRM domain-containing protein): (Nematoda Life Stage, in situ reporter) PMID:25673135
- tiam-1 (DH domain-containing protein): (Nematoda Life Stage, in situ reporter) PMID:20537990; (Nematoda Life Stage, in situ reporter) PMID:22570618
- top-1 (DNA topoisomerase 1): (Nematoda Life Stage, in situ reporter) PMID:22452997
- trpa-1 (Ion transport domain-containing protein;Transient receptor potential cation channel subfamily A member 1 homolog): (Nematoda Life Stage, in situ reporter) PMID:17450139
- tyra-2 (Tyramine receptor tyra-2): (Nematoda Life Stage, in situ reporter) PMID:15953361
- unc-32 (V-type proton ATPase 116 kDa subunit a 1): (Nematoda Life Stage, in situ reporter) PMID:11110798
- unc-62 (Homeobox protein unc-62): (L4 larva Ce, in situ reporter) PMID:32814896; (Nematoda Life Stage, in situ reporter) PMID:26547238
- unc-7 (Innexin;Innexin unc-7): (Nematoda Life Stage, in situ reporter) PMID:19621339
- unc-86 (Transcription factor unc-86): (Nematoda Life Stage, immunohistochemistry) PMID:2257628; (L4 larva Ce, expression assay) PMID:32814896; 1 more
- zfh-2 (Zinc Finger and Homeobox;Zinc finger homeobox protein 4;Zinc finger protein): (L4 larva Ce, expression assay) PMID:32814896

Identifier: WBbt:0004088
Parent terms: is a posterior lateral right ganglion; is a PVD
